Organism: Dictyostelium discoideum
Source: Gene Ontology annotations
Aspect: biological process
Evidence codes: IBA biological aspect of ancestor; IEA electronic annotation; ISS sequence or structural similarity

Genes annotated directly (8):
- dcp2 (mRNA-decapping enzyme 2): acts upstream of or within, ISS | involved in, IEA
- DDB_G0269778 (cell differentiation family, Rcd1-like protein): involved in, IEA
- DDB_G0275289 (cell differentiation family, Rcd1-like protein): involved in, IEA
- DDB_G0277211 (DEAD/DEAH box helicase): involved in, IEA
- exosc10 (3'-5' exonuclease): acts upstream of or within, ISS
- lsm1 (LSM domain-containing protein): acts upstream of or within, ISS
- lsm7 (LSM domain-containing protein): involved in, ISS
- snd1 (Staphylococcus nuclease domain-containing protein): involved in, IBA; IEA

Genes annotated directly: involved in, IBA (11):
DDB_G0288469 DDB_G0272748 DDB_G0278757 DDB_G0286697 DDB_G0289461 DDB_G0285435 DDB_G0277761 DDB_G0268186 DDB_G0281363 DDB_G0287979 DDB_G0292932

Further genes annotated to more specific terms (49):
capB, DDB_G0268244, DDB_G0269278, DDB_G0270096, DDB_G0271100, DDB_G0271396, DDB_G0271832, DDB_G0271962, DDB_G0272056, DDB_G0272470, DDB_G0272997, DDB_G0273137, DDB_G0273617, DDB_G0275005, DDB_G0276783, DDB_G0278425, DDB_G0280251, DDB_G0281431, DDB_G0281623, DDB_G0283063, DDB_G0283447, DDB_G0284053, DDB_G0284217, DDB_G0284577, DDB_G0285269,
DDB_G0285377, DDB_G0285991, DDB_G0287243, DDB_G0288241, DDB_G0289921, DDB_G0291310, DDB_G0291328, DDB_G0292240, DDB_G0292692, DDB_G0293614, DG1040, DG1091, lsm4, magoh, mrt4, ncbp1, ncbp2, pan2, pan3, pelo, smg1, upf1, xrn1, xrn2

GO term: mRNA catabolic process
The chemical reactions and pathways resulting in the breakdown of mRNA, messenger RNA, which is responsible for carrying the coded genetic 'message', transcribed from DNA, to sites of protein assembly at the ribosomes.
Identifier: GO:0006402
Synonyms: mRNA breakdown; mRNA catabolism; mRNA degradation
Parent terms: is a RNA catabolic process; is a negative regulation of gene expression; is a mRNA metabolic process
Child terms with annotated genes: nuclear-transcribed mRNA catabolic process (55); polyuridylation-dependent mRNA catabolic process (4)
